Phenotype: glossopharyngeal ganglion
Species: Danio rerio
Database: ZFIN single-gene phenotypes, by affected structure or process
Identifier: ZFA:0001301
Synonyms: gIX; petrosal ganglion
Parent terms: is a epibranchial ganglion
Aspect: zebrafish anatomy

Genes whose perturbation gives this phenotype (9):
- sox32 (SRY-box transcription factor 32): (poorly differentiated) w37Tg + MO1-sox32 ZDB-PUB-140220-17
- cad (carbamoyl-phosphate synthetase 2, aspartate transcarbamylase, and dihydroorotase): (lacks parts or has fewer parts of type glossopharyngeal ganglion axon) cad<sl23/sl23>; sl1Tg ZDB-PUB-140113-22; (axon malformed) cad<sl23/sl23>; sl1Tg ZDB-PUB-140113-22; (decreased size) cad<sl23/sl23>; sl1Tg ZDB-PUB-140113-22; 1 more
- foxi1 (forkhead box i1): (absent) foxi1<m809/m809>; rw0Tg ZDB-PUB-030527-21; (absent) rw0Tg + MO2-foxi1 ZDB-PUB-030527-21; (absent) foxi1<m809/m809> ZDB-PUB-030527-21
- tbx1 (T-box transcription factor 1): (absent) tbx1<tm208/tm208> ZDB-PUB-050810-2
- sox3 (SRY-box transcription factor 3): (absent) sox3<x52/x52> (AB) ZDB-PUB-180123-4
- sox2 (SRY-box transcription factor 2): (decreased amount) sox2<x50/x50> (AB) ZDB-PUB-180123-4
- gli1 (GLI family zinc finger 1): (sensory neuron axon guidance decreased occurrence) gli1<ts269/ts269>; sl1Tg ZDB-PUB-110727-5
- foxd3 (forkhead box D3): (sensory neuron axon guidance process quality) foxd3<zdf10/zdf10>; sl1Tg ZDB-PUB-110727-5; (axon defasciculated) foxd3<zdf10/zdf10>; sl1Tg ZDB-PUB-110727-5
- phox2bb (paired like homeobox 2Bb): (decreased amount) AB/TU + MO1-phox2bb ZDB-PUB-131218-22
